# DAD1

Organism: Homo sapiens
Source: Harmonizome dataset Pathway Commons Protein-Protein Interactions
Set type: interacting protein
Association: protein-protein associations from low-throughput or high-throughput protein-protein interaction data
Measurement: association by data aggregation

defender against cell death 1. DAD1, the defender against apoptotic cell death, was initially identified as a negative regulator of programmed cell death in the temperature sensitive tsBN7 cell line. The DAD1 protein disappeared in temperature-sensitive cells following a shift to the nonpermissive temperature, suggesting that loss of the DAD1 protein triggered apoptosis. DAD1 is believed to be a tightly associated subunit of oligosaccharyltransferase both in the intact membrane and in the purified enzyme, thus reflecting the essential nature of N-linked glycosylation in eukaryotes. [provided by RefSeq, Jul 2008] (NCBI Entrez Gene Database, 1603)

Genes (313):
ABHD12, ACOT8, ACTB, ADRB2, AFG3L2, AIFM1, ALG1, ALYREF, ARCN1, ARL8A, ASPH, ATP1A1, ATP1B3, ATP2A2, ATP5F1A, ATP5F1C, ATP5F1D, ATP5MF, ATP5MG, ATP5MK, ATP5PB, ATP5PD, ATP5PF, ATP5PO, ATXN10,
ATXN2L, AUP1, AURKB, BAG2, BAX, BCAP31, BSG, BZW1, C1QBP, C3, CALM1, CANX, CCDC124, CCDC47, CCDC85C, CCT2, CCT5, CCT7, CDIPT, CDK2, CEPT1, CHCHD3, CHCHD6, CHP1, CLPB,
CLPP, CLPX, CLTA, COX17, COX4I1, COX5A, COX6C, COXFA4, CPT2, CSE1L, CYB5B, CYB5R3, DHCR7, DHRS7, DHRS7B, DNAJA1, DNAJA2, DNAJA4, DNAJC11, DNAJC7, DPM1, ECPAS, EED, EEF1B2, EEF1G,
EEF2, EIF2S1, EIF4A1, ELOB, ELOC, EMD, EPB41, EPHX1, EPRS1, ERLIN2, ESYT2, FAM162A, FAM186B, FANCD2, FANCI, FKBP8, GCN1, GID8, GIGYF1, GNB3, GTF3C3, GTF3C5, HACD3, HADHA, HADHB,
HLA-B, HM13, HNF4A, HNRNPD, HNRNPDL, HNRNPK, HNRNPM, HSD17B12, HSP90AA1, HSP90AB1, HSPA6, HSPBP1, IARS1, IKBKE, IMMT, IMPDH2, IRAK1, IRS4, KPNA2, KPNB1, KRTCAP2, LAMP1, LETM1, LMAN1, LMAN2,
LRPPRC, LYPLAL1, M6PR, MAD2L1, MAIP1, MARS1, MCL1, MLF2, MLLT11, MMS19, MTA2, NAP1L1, NDUFA13, NDUFA5, NDUFA8, NDUFAF3, NDUFAF4, NDUFS3, NDUFS7, NIPSNAP1, NOMO3, NRF1, NUCLEOLIN, NUP205, OSBPL8,
PABPC1, PARP1, PCBP1, PCBP2, PCNA, PCYOX1, PGRMC1, PGRMC2, PHB1, PHB2, PHGDH, PNKD, POLDIP2, POLR2H, PPP2CB, PPP2R1A, PPP2R1B, PPP2R5C, PPP6C, PRKDC, PSMD2, PSMD6, PTRH2, RAB10, RAB11A,
RAB14, RAB1B, RAB21, RAB5C, RAB6A, RAB7A, RAD23A, RANBP1, RANBP9, RBBP4, RCN2, RFT1, RPL12, RPL13, RPL15, RPL17, RPL18, RPL19, RPL21, RPL22, RPL23, RPL23A, RPL26, RPL27, RPL29,
RPL3, RPL35, RPL36, RPL4, RPL5, RPL6, RPL7, RPL8, RPLP1, RPLP2, RPN1, RPN2, RPS14, RPS27, RPS28, RPS3A, RPS4X, RPS6, RPSA, RUVBL1, RUVBL2, SACM1L, SCAMP3, SCO2, SDF4,
SDHA, SEC22B, SEC61A1, SEC61B, SERBP1, SFXN1, SKP1, SLC16A1, SLC1A5, SLC25A1, SLC25A10, SLC25A11, SLC25A12, SLC25A13, SLC25A18, SLC25A3, SLC25A4, SLC25A5, SLC25A6, SLC37A4, SLC3A2, SMC4, SNRPF, SPTLC1, SRPRB,
SRSF2, SSR1, SSR3, SSR4, ST13, STAT2, STAT3, STIP1, STOML2, STUB1, SV2A, SYNGR1, SYNJ2BP, TAGLN2, TARS2, TECR, TFRC, TIMM10, TIMM23, TIMM50, TM9SF2, TMED10, TMED2, TMEM109, TMEM205,
TMEM33, TMX1, TNPO2, TNPO3, TNS2, TOMM22, TOMM70, TRIM28, TTC1, TUBB, TUBB2A, TUBB3, TUBB4A, TUBB4B, TUBB6, TXN, UBC, UBE2C, UFL1, UQCRC1, UQCRC2, USP7, VAMP3, VAPA, VAT1,
VDAC1, VDAC2, VIM, XPO1, XPO5, XPOT, XRCC5, YBX1, YWHAB, YWHAE, YWHAZ, ZMPSTE24, ZNG1F

Link: http://www.ncbi.nlm.nih.gov/gene/1603
